# glycerol transmembrane transport

Organism: Bos taurus
Source: Gene Ontology annotations
Aspect: biological process
Evidence codes: IBA biological aspect of ancestor; IEA electronic annotation; ISS sequence or structural similarity

The directed movement of glycerol across a membrane. Glycerol is 1,2,3-propanetriol, a sweet, hygroscopic, viscous liquid, widely distributed in nature as a constituent of many lipids.

Genes annotated directly (6):
- AQP3 (aquaporin 3): involved in, ISS; IBA; IEA
- AQP1 (aquaporin 1): involved in, ISS
- AQP2 (aquaporin 2): involved in, IEA
- AQP9 (aquaporin 9): involved in, IBA
- A0AAF6YHR7: involved in, IEA
- AQP7 (aquaporin 7): involved in, IBA

Identifier: GO:0015793
Parent terms: is a polyol transmembrane transport; is a carbohydrate transmembrane transport
